Brugada syndrome 2
Rattus norvegicus, Alliance of Genome Resources disease annotations

A Brugada syndrome that has material basis in heterozygous mutation in the GPD1L gene on chromosome 3p22.

Identifier: DOID:0110219
Synonyms: BRGDA2; GPD1L-RELATED CONDITION
Parent terms: is a Brugada syndrome
Evidence codes: IEA electronic annotation

Associated genes (2):
- Gpd1l (glycerol-3-phosphate dehydrogenase 1 like): implicated via orthology, IEA based on GPD1L (Hsa)
- Gpd1l2 (glycerol-3-phosphate dehydrogenase 1 like 2): implicated via orthology, IEA based on GPD1L (Hsa)
